# ZBTB17 (zinc finger and BTB domain containing 17)

Organism: Homo sapiens
Source: ChEA3 tissue library, retina
Content: genes co-expressed with the factor in samples of this tissue

Co-expressed genes (300):
LRRC14, BRAT1, C8orf82, KRABD3, SNAP47, REPIN1, C1orf159, FASTK, PUF60, GLI4, SPOUT1, TUT1, TSSC4, INTS11, THAP3, MCRS1, JMJD4, OGFOD2, ALKBH4, SLC2A8, MAF1, SMPD2, ZNF282, CPLANE2, ERI3,
ZNF408, CCDC71, TARBP2, ZFTRAF1, RP11-104G3.2, ZBTB48, TAF6L, TIGD5, PYCR3, THAP4, SCRIB, ZFPL1, SHARPIN, HIP1R, PAOX, ACAD9, LRP5, ABCB8, ZNRD2, RPP25L, RPS6KB2, TMEM240, GTF3C5, MIGA2, MAD1L1,
PHRF1, VPS37D, GPSM1, DGAT1, MIIP, DHX30, INTS5, GPT, ATG4B, TRPT1, C12orf57, COMMD5, NELFB, TSNARE1, AP4M1, NELFA, ZC3H3, ADCK5, NUDT22, INTS1, WASHC1, ARRDC1, MOSPD3, GAK, MON1A,
MUS81, RNASE10, STK25, SLC27A4, PEX10, MED22, HSF1, YIF1A, MEPCE, CHCHD6, RXRA, LRWD1, PTDSS2, RABL6, FARS2, AARS2, NAIF1, PARS2, DAGLA, RHPN1, USP20, LRRC56, DNAJB12, CAPN10, CPTP,
USP19, GMPPB, ACADS, AGAP3, NR1H3, NOC4L, FBXW5, AP5Z1, PPP1R26, PSEN2, CPSF1, LYPLA2, RITA1, NUTM2A, MRPS2, PPP1R16A, H1-10, EXOSC4, RCC1L, FMC1, BRMS1, ZNHIT2, B4GALT7, MVK, FIBP,
ZNF593, TMEM115, HRAS, CORO1B, RNF216, SCYL1, B4GALT2, NDUFV1, UQCRC1, DBNL, CTBP1, PUSL1, HGH1, SLC33A2, DTX2P1, RP11-274B21.3, UBXN1, SKIC2, B3GALT6, EEFSEC, NADK, HYAL3, MAMDC4, POR, CYREN,
TMUB1, COX8A, SSNA1, ZNF205, SNAPC4, TAS1R3, MIB2, LARS2, AMBRA1, TMEM223, CTDSP1, TYSND1, VPS51, RPL23AP32, STK11IP, RPS28, CYB561D2, ABHD14A-ACY1, GPANK1, ANKRD39, BRF1, TMEM129, ARHGEF10L, RNF25, AKR7A2,
BAP1, SLC26A1, EEF1D, PHB2, ANAPC2, LAMTOR4, CYP51A1P3, POLD2, PWWP2B, RNF123, PHPT1, ARF5, ANKRD13D, PPP1CA, MRPL2, MMP17, PEX16, CCDC74A, PIGQ, DOLK, PTGES2, LRSAM1, SPSB2, NCKAP5L, NDOR1,
TUBGCP2, RACK1, MEN1, C1orf56, IL17RC, RP11-864I4.1, TMEM250, MOGS, BIN3, MTG1, LAMTOR2, DGKQ, FBXL6, AC004985.12, ARAP1, ZNF517, CCDC74B, CACFD1, SF3B5, PXMP2, POLL, DNAJC30, RP11-43P8.2, WDR24, TMEM198,
GPAA1, ATG2A, OR7E38P, UROD, GPATCH3, MYG1, RPS2P32, ELP6, SART1, FAAP100, D2HGDH, GRHPR, AC245100.1, PCNX3, BEND3P3, C6orf47, TKFC, SRA1, IRF7, AC121251.1, CUEDC2, PRDX5, CYC1, AGTRAP, GPS1,
RAD9A, ARFGAP2, POLR2J, MAEA, NOL6, CAND2, TMEM222, SLC52A2, FBXO6, TPRA1, NSMF, AAMP, PHETA1, NFKBIL1, UCK1, TADA3, SNX8, SPRN, RIC8A, RCE1, ZNF316, RPS15AP6, ULK1, ABHD17A, RP11-475I24.9,
TMEM234, C1QBPP2, BAD, RPL35, URM1, GFUS, FKBPL, LRRC41, MRPL55, AC012358.4, TBL3, IPO4, KTI12, NUDT17, ZNF777, KATNB1, PSMB4, MUTYH, KLHL17, SLC66A1, APEH, DCPS, PSMC3, EHMT2, RP11-274B21.4
